Generalized osteoporosis
Homo sapiens, Human Phenotype Ontology gene annotations

Identifier: HP:0040160
Synonyms: Generalised osteoporosis
Parent terms: is a Osteoporosis
Child terms with annotated genes: Severe generalized osteoporosis (2)

Genes with this phenotype in their diseases (18):
- B3GAT3 (beta-1,3-glucuronyltransferase 3): Larsen-like syndrome, B3GAT3 type (OMIM:245600, occasional)
- CBS (cystathionine beta-synthase): classic homocystinuria (OMIM:236200)
- CCN6 (cellular communication network factor 6): Progressive pseudorheumatoid dysplasia (ORPHA:1159, occasional)
- CDC73 (cell division cycle 73): Familial isolated hyperparathyroidism (ORPHA:99879, very frequent)
- CHST3 (carbohydrate sulfotransferase 3): Larsen-like syndrome, B3GAT3 type (OMIM:245600, occasional)
- COL2A1 (collagen type II alpha 1 chain): avascular necrosis of femoral head, primary, 1 (OMIM:608805, 1/1)
- GCM2 (GCM transcription factor 2): Familial isolated hyperparathyroidism (ORPHA:99879, very frequent)
- GNPTAB (N-acetylglucosamine-1-phosphate transferase subunits alpha and beta): Mucolipidosis type III alpha/beta (ORPHA:423461, frequent)
- LMNA (lamin A/C): Hutchinson-Gilford progeria syndrome (OMIM:176670)
- MEN1 (menin 1): Familial isolated hyperparathyroidism (ORPHA:99879, very frequent)
- MMP14 (matrix metallopeptidase 14): Winchester syndrome (OMIM:277950, 2/2)
- SATB2 (SATB homeobox 2): chromosome 2q32-q33 deletion syndrome (OMIM:612313, 1/1)
- SP7 (Sp7 transcription factor): osteogenesis imperfecta type 12 (OMIM:613849, 1/1)
- STAT1 (signal transducer and activator of transcription 1): STAT1-related autoimmune enteropathy and endocrinopathy-susceptibility to chronic infections syndrome (ORPHA:391487, frequent)
- TENT5A (terminal nucleotidyltransferase 5A): osteogenesis imperfecta, type 18 (OMIM:617952)
- TRPV4 (transient receptor potential cation channel subfamily V member 4): spondyloepiphyseal dysplasia Maroteaux type (OMIM:184095, 7/7)
- UNC13A (unc-13 homolog A): neurodevelopmental disorder with hypotonia, epilepsy, and absent speech (OMIM:621455, 1/1)
- ZBTB20 (zinc finger and BTB domain containing 20): Primrose syndrome (OMIM:259050)

Further genes annotated to more specific terms (2):
- COL1A2 (collagen type I alpha 2 chain)
- COL1A1 (collagen type I alpha 1 chain)
